Organism: Caenorhabditis elegans
Source: WormEnrichr library Coexpression Predicted GO Biological Process 2018
Set type: genes predicted for the term from their co-expression with genes already linked to it

Genes (51):
apc-10, ari-1.4, cdk-11.1, cec-3, cep-1, com-1, crn-1, csn-5, dkc-1, dscc-1, F52C6.3, fan-1, fbf-1, fntb-1, gon-4, H35B03.2, hcp-4, htp-3, hyls-1, immt-2, ints-2, madf-8, mat-3, mtg-1, mtr-4,
nol-10, nop-1, npp-15, npp-16, nrde-1, pelo-1, plk-1, polh-1, pro-1, rad-51, rsp-5, ruvb-1, shq-1, skpt-1, snpc-1.1, such-1, swsn-2.2, taf-11.3, taf-6.1, trm-1, vps-39, wapl-1, wht-2, Y41C4A.9, Y49F6B.9,
ZK1127.5

Gene set: pseudouridine synthesis (GO:0001522)
